cataract 15 multiple types
Mus musculus, Alliance of Genome Resources disease annotations

A cataract that has material basis in heterozygous mutation in the MIP gene on chromosome 12q13.

Identifier: DOID:0110251
Synonyms: CTRCT15; MIP-RELATED CONDITION
Parent terms: is a autosomal dominant disease; is a cataract
Evidence codes: IEA electronic annotation; TAS traceable author statement

Associated genes (1):
- Mip (major intrinsic protein of lens fiber): implicated, TAS (Mip<Cat-Lop>) PMID:8563764; TAS (Mip<Hfi>); TAS (Mip<Cat-Fr>) PMID:8563764; 2 more | implicated via orthology, IEA based on MIP (Hsa)
